Organism: Homo sapiens
Source: miEAA, GO Annotations indirect mature

microRNAs (10):
- hsa-miR-148b-3p
- hsa-miR-215-3p
- hsa-miR-331-5p
- hsa-miR-3936
- hsa-miR-4649-5p
- hsa-miR-6509-5p
- hsa-miR-6729-5p
- hsa-miR-6773-3p
- hsa-miR-759
- hsa-miR-922

microRNA set: cargo adaptor activity (GO:0140312)
